Compound: SB 277011
Species: Homo sapiens
Database: Probes & Drugs

Targets (7):
- DRD2 (dopamine receptor D2): biochemical pActivity 5.98
- DRD3 (dopamine receptor D3): biochemical pActivity 7.95
- HTR1B (5-hydroxytryptamine receptor 1B): biochemical pActivity 5.2
- HTR1D (5-hydroxytryptamine receptor 1D): biochemical pActivity 5.79
- HTR1F (5-hydroxytryptamine receptor 1F): biochemical pActivity 5.2
- HTR2B (5-hydroxytryptamine receptor 2B): biochemical pActivity 5.89
- HTR4 (5-hydroxytryptamine receptor 4): biochemical pActivity 5.3
